Organism: Xenopus tropicalis
Source: Gene Ontology annotations
Aspect: biological process
Evidence codes: ISS sequence or structural similarity

Genes annotated directly (1):
- trarg1 (trafficking regulator of GLUT4 (SLC2A4) 1): acts upstream of or within, ISS

GO term: glucose import in response to insulin stimulus
The directed movement of the hexose monosaccharide glucose into a cell as a result of an insulin stimulus.
Identifier: GO:0044381
Synonyms: cellular glucose import in response to insulin stimulus
Parent terms: is a D-glucose import across plasma membrane; part of cellular response to insulin stimulus
